Cornelia de Lange syndrome 3
Xenopus laevis, Alliance of Genome Resources disease annotations

A Cornelia de Lange syndrome that has material basis in heterozygous mutation in the SMC3 gene on chromosome 10q25.2.

Identifier: DOID:0080507
Synonyms: CDLS3; Cornelia De Lange syndrome 3 with or without midline brain defects; SMC3-RELATED CONDITION
Parent terms: is a autosomal dominant disease; is a Cornelia de Lange syndrome
Evidence codes: IEA electronic annotation

Associated genes (2):
- smc3.L (structural maintenance of chromosomes 3 L homeolog): implicated via orthology, IEA based on SMC3 (Hsa)
- smc3.S (structural maintenance of chromosomes 3 S homeolog): implicated via orthology, IEA based on SMC3 (Hsa)
